Abnormal diaphysis morphology
Homo sapiens, DisGeNET, all sources

UMLS: C4021787
Class: Anatomical Abnormality

Score 0.1 to 0.3 (11):
- COL11A1 (collagen type XI alpha 1 chain)
- COL11A2 (collagen type XI alpha 2 chain)
- GJA1 (gap junction protein alpha 1)
- IDUA (alpha-L-iduronidase)
- RPS6KA3 (ribosomal protein S6 kinase A3)
- IFT52 (intraflagellar transport 52)
- IFT122 (intraflagellar transport 122)
- WDR35 (WD repeat domain 35)
- WDR19 (WD repeat domain 19)
- IFT43 (intraflagellar transport 43)
- ANTXR2 (ANTXR cell adhesion molecule 2)
